Organism: Homo sapiens
Source: Harmonizome dataset HPA Tissue Protein Expression Profiles (part 1 of 2)
Set type: tissue
Association: protein-tissue associations by differential expression of protein across tissues
Measurement: protein expression by immunohistochemistry

High expression (180):
DAAM2, TSPAN2, CILP, COL1A1, NAB1, DPYSL3, AKAP12, COL6A2, SDCCAG8, CDH11, GNG2, ELMOD3, SPIN1, SPIN2A, EVPLL, PWWP3B, RBFOX2, BPGM, SALL4, CDKN1B, AAMP, IFITM1, AK1, IGSF23, RECK,
WT1, EZHIP, IGF2BP1, EPB41L2, CYBRD1, GRAMD1C, OOEP, ABCA8, ZNF652, PDGFRA, MSTN, SPATA25, PRRT4, KIT, BEX3, EGR1, GABRD, DEFB124, MFAP2, PACSIN3, RNF139, CDCA5, TLX2, PIANP, TCEAL1,
TCF15, CTDSPL, RTCB, OR6B3, OR6B2, LTBP2, SLC18A2, CHST2, LGALS1, ENDOD1, DUOXA1, GPATCH2L, ZNF280C, ZDHHC6, NUS1, DHX35, RHOD, PIERCE2, CD55, UBXN2B, EPHA6, PPIL6, SMURF1, MMP21, RMDN1,
TRIM69, OGN, ELK1, REEP5, CNN3, PGM2, SMS, CAVIN1, RNF144A, XPO7, FBLN2, GBX1, PID1, SYNE1, HECW1, PRKAR2B, GJD2, MTURN, RNF145, FKBP6, FBLN1, ZFP36L1, ZNF786, GAB3, KLHL42,
PHLDB3, CAVIN2, RERG, HPF1, SCUBE1, LEAP2, MRPL30, SLC71A2, PDPN, ABCC1, COL16A1, LOC101928623, EMP2, ZFP90, GREM2, PDGFA, PARD6G, C9orf50, KDM1A, CD34, TGFBR3, GPR135, BCAP29, ELMO2, KCNMB1,
WNT10A, ACTL8, C10orf55, ARHGEF28, FBN1, GABRA2, KIF3B, CAVIN3, NOXA1, PTK7, PABIR2, TMEM164, EFEMP1, DIRAS1, NMB, DCHS2, LRRC24, TNFAIP3, GPR173, MS4A10, LIPI, MAOB, CPLX4, ZP3, UNC5D,
H1-7, TRPV4, P4HTM, ANXA5, CCNYL1, PI4KA, ATP6V1E2, FSCN1, UBTD1, MEF2C, SGCB, PSIP1, LPP, CD59, GPR3, KCNV2, SALL1, RAPGEF5, PDCD7, GYG1, MSRB3, ACOT6, TRIM52, CD81, CPOX,
HNRNPLL, ATP6AP1L, EIF4EBP3, CALM2, FLNA

Low expression (4435):
PSMD6, NCAM2, SLC7A6OS, DYRK4, DGLUCY, RPS3A, RPS6KA1, HECTD4, GCLM, SERGEF, NAA35, TNPO3, ZNF766, CALHM2, KLHL6, SDHAF2, IRAK1BP1, ACBD5, ECHS1, CACNB4, VRK3, DDX46, CLDN12, SAMM50, NUBP1,
WDR12, ZC3H15, OSGIN2, IL13, NDUFAF4, GPBP1, FXR2, CALCOCO1, COLGALT2, CPAMD8, FAR1, ARSB, PASK, TMPRSS3, FOXD3, RANBP3L, KERA, STRADA, UNC13C, PLEKHD1, APBA2, CIAO3, AIM2, ZNF84, ADAT1,
PDE6D, MAST3, FBXW8, PSMA5, ATP8B4, ABHD14A, CEP15, MYO1H, EML2, GTF2F2, STX2, SERINC5, RNF215, MS4A7, NOSTRIN, DHH, PSMC5, NEBL, IQCH, ATG4A, RRP36, CCDC112, MRPS12, TCF4, ACTL9,
TMEM38B, GTPBP1, BICC1, FSIP2, ZFAND2A, SLAIN1, KNSTRN, DYNC2I2, LOC102723650, AZIN1, TAPBPL, CNOT8, LGSN, MSANTD2, GTF2F1, MRPL1, U2SURP, MVK, SLC46A3, IL40, TMPRSS11F, IQCK, BHLHE23, PTH1R, BTBD7,
SNRPD1, IFT22, DPM3, APCDD1, SS18, TRAK1, SLC4A1AP, RINL, RPL21, DHX36, PGLS, MCCD1, TMEM144, DCAF13, CDC16, TRIM44, FAAH, L1TD1, MSI1, EPHB3, ZBTB7A, HSPBAP1, ZNF566, PUSL1, MOCS1,
CES5A, TRABD, ZNF649, PRMT7, MRPL47, CGREF1, MAST2, TTLL6, ADGRG7, FUOM, NAA80, EFCAB12, SF3B6, WDR1, SHPRH, MRPL13, KYAT3, KRTAP8-1, GHDC, GLMN, INSRR, DOCK9, DRC7, ZNF768, LOC102724313,
HIPK3, OVCH1, ZNF800, LRRC28, CLCN7, TGFA, TIMM44, HMX2, CCDC172, ERMAP, SPRY1, ECH1, C11ORF48, SLC29A2, PTAR1, CLEC2D, GABPB2, ZMYND8, GABRB1, MED21, CCZ1, RNF121, RIMKLA, TPK1, PXT1,
UROS, EXTL2, ZNFX1, COA4, GALNT5, VMA22, EFCAB14, FERMT2, KCNE5, MPEG1, SAP18, DDX60L, HOXC8, CCDC127, PHACTR2, DPH5, PIK3R4, EXOC7, SAT1, FAM47B, NAP1L5, APOLD1, CMKLR2, FABP12, POLR1D,
SFSWAP, ADGRF4, CCT8L2, TTLL13, NGEF, UBE3D, CTDP1, PPTC7, ZC3H6, THAP5, PSMD4, RSPO3, PPM1E, LIPT2, KIF5A, LEKR1, DHRS7, DPYSL4, ARLN, PLA2G10, SEC24B, TTC12, TPGS2, FBXL4, VAV3,
VNN3P, MAN2A2, CALML3, PTCH2, SLC35H1, PGAP2, XTBD1, PGPEP1L, CCDC198, LRMDA, KLF16, BORA, KCNQ3, GALNT18, GRIP1, GDF5, PSPC1, CALML6, UCP1, UCKL1, GATAD1, PCSK4, SCARF2, RFPL4AL1, RFPL4A,
RPUSD2, LOC102723788, HAUS6, GABRP, WDR24, CLDN15, ZMYM4, NDUFA12, IFT122, CEP20, NSUN2, SCN4B, COL9A3, RUFY1, COX5A, UBE2Z, ERI2, DHRS3, EDEM2, IER3IP1, HSPA2, RAB15, C14orf39, GOLGA4, SLC4A5,
ASAH1, TAPT1, PLEKHM3, CYB5R1, LRRC75A, ALKBH1, FBXO31, DBNDD1, CRACR2A, GRM4, NDUFB8, BUB1B, NMNAT3, CBR4, CNKSR1, COLEC10, IKZF4, COX6B1, MLST8, TYW2, GNAT2, NRBP2, PKD2L2, LDHAL6A, SLC25A26,
CDH20, SPRY2, EXTL1, UFSP2, PLEKHG4, MRPL40, STK17A, HOXA10, KIDINS220, MAN2B1, TNS4, PI16, TMPRSS12, MBD2, MGAT4D, UCHL3, APH1A, ZKSCAN3, ZKSCAN4, AP4S1, LSM11, BOLA2, HOXB6, ARSA, ANAPC13,
SRPX2, TMEM231, MEIOC, CUX2, TMCO6, RTP5, RHPN2, PATL1, ALAS1, GPR176, PVRIG, ACTR3B, HRNR, WDR75, ABCF2, SERPINB12, SDC4, SLC6A13, MAN1A1, SPG21, AXDND1, FARP2, ATP9B, SH2D3A, NAT16,
KANSL1L, GOLGA2, GEMIN6, AAGAB, NUDT15, USP54, C8orf48, TULP4, GBP4, PADI3, ZNF124, C1orf185, CETN3, COQ6, CARD19, NPR3, EDN1, GRM5, FEZ1, VWA8, ABCA7, ASCC1, ID4, TNXB, TIGD1,
ZNG1A, MCCC2, PUS1, LGI1, ITPR2, BARD1, ZBTB41, LYSMD4, MTIF3, DDX21, VXN, RAD54L, CEP85L, FAM120AOS, DAAM1, MGAT3, LHX6, CCDC152, USP45, RSPH3, MAPK8IP1, OR10C1, RGS7BP, KRTAP21-3, MARK4,
MRPS10, WDR48, USP33, GEN1, POLR3GL, CHCHD1, MAGEB4, RNMT, PPP3CB, MCM9, TELO2, TAFAZZIN, CLTC, ZC3H13, PODN, EML5, LRRC45, AHCTF1, ZNF527, GSTCD, PROKR2, INTS14, ABCD3, SLX9, CPNE8,
SEC16A, JAG2, TBC1D30, MYO9B, PTTG1IP, SF3B5, ACAD9, ADK, EXOSC1, CDC25C, PKP1, LIN7C, RCOR2, DEFB121, LOC102725415, YAF2, SMN1, SEPTIN4, NDUFA5, ABCA3, METTL22, MAPKAPK5, DDX24, PSEN1, USO1,
BUD31, KLKB1, SRM, LGR4, N4BP2, CCN1, SCAMP2, PSMB2, ADGRG4, LAMA1, RPL28, PTPN3, TMEM176B, FAM3B, CCSER1, RBM22, PRXL2B, MRAP, ANKRD17, SLC30A5, CEP76, PHF5A, PLCH1, HSPB8, IFT54,
PLAAT5, GNE, KIAA0232, HERC3, PTPN21, NSA2, CYP27A1, PLOD2, KIF5C, STEAP2, CCDC185, INO80C, CCDC47, SMC3, GEM, TBC1D20, CDC6, NNT, KDM4E, FCHO2, PITRM1, C20orf144, SRRD, ATP5ME, VTI1B,
BET1L, ZNF543, ARHGAP6, MPND, CENPE, B3GALNT2, MIR1-1HG, LRRC72, REDIC1, RB1, MARCHF7, C1GALT1, AHRR, LSM8, SLC27A4, BLOC1S4, DNAJA4, CAPS2, AVPR1B, GLB1, RIC1, RIMBP2, EID2, DIPK2A, MPC1,
NPRL3, TP53AIP1, GLYATL3, FRMD5, KIAA1614, DDO, TANGO6, MAPK8IP2, PI4KB, WNK4, RER1, MIR3620, ZNF140, LOC388210, B9D1, SQOR, RAB34, EXTL3, DTD2, PLGRKT, THEM6, LNX2, TRIM66, MORF4L1, SPACA9,
RUSC1, NDUFB3, NOTCH3, ALKBH7, HNRNPUL2, COA3, NHLRC2, UBTD2, KCNA4, ZNF584, SLC37A2, TRAPPC12, SLC1A1, USP50, SBNO2, ALDH5A1, NDUFS3, SYCE3, METTL21C, AUH, SCFD2, MACF1, IDH3A, CLPP, WDR44,
RIN2, MTX2, PTPMT1, MPP7, TDRP, HEBP2, ADAMTS10, MTRR, UQCRC2, FNIP2, VDAC2, PPP1R15A, PUS10, TRAPPC6B, LETM1, SLC15A5, IL36A, MFN2, GAK, TRIM64C, TRIM64B, RNASEH2B, CDK20, SACM1L, C8orf58,
GRP, RASEF, CCT7, DLX3, PDCD1LG2, CALHM4, SPEF1, C2CD4B, ZNF805, MCRIP1, ATP6V1G1, MAP3K8, KALRN, GBP7, ITGB1, LRRC73, PCYOX1L, RC3H1, OR8U3, TDO2, MIGA2, CPSF6, UFSP1, CSNK1D, SHE,
GPN1, IL3RA, FKBP9, LY75-CD302, HCRT, SPG11, PEX5, ADM2, USP28, EIF2B1, SRRM4, SYDE1, NPY4R, EXOC4, POC1A, USP6NL, FGF10, CRTC1, BCO2, TM2D3, PINX1, MYG1, ZNF778, ZMYM5, PDHB,
OCEL1, KCNN2, ADCY1, SLC39A4, TTC38, MRPL14, UAP1L1, ZNF219, ZNF391, EFNA4, MLXIP, IWS1, HTRA3, MARVELD3, PKN2, AGTPBP1, RFC5, FASTK, PLSCR5, RERE, ZNF25, ERBB4, SPPL2A, NYAP1, CENPP,
ARHGAP39, IL18R1, C19orf12, CCDC59, SLC38A2, NUDT1, TNIP3, NUCB1, COMMD1, RPS6KL1, LMBRD2, ECHDC1, SLC6A3, NOX1, SOX2, SNX15, DUSP6, CDC123, CST3, RPS10-NUDT3, CDC27, PPP1CC, WDR33, DNAJC5, RPS3,
KIF14, ZNF672, CCIN, RIIAD1, MRPS11, GPD2, MGME1, TEKTIP1, PPCDC, LRRC56, NOPCHAP1, ATP10A, MICU2, PARM1, IGSF22, CEP295, SCUBE3, LURAP1, RPS28, PRC1, IL1R1, PPP1R3D, TDRD12, MYOM2, CYP46A1,
RNF26, CCT6A, RIC8B, ZNF417, CBLL1, ZMPSTE24, PRDM2, OR6K3, HPSE, TADA2B, PPEF1, PLEKHM1, CREB3L4, EMC2, TIMM13, CADM4, MAN2A1, HKDC1, COPE, IP6K1, CNTLN, TEX14, MRPL18, MRGPRD, PLEKHA7,
ZNF276, CHRM2, NRIP3, ARFRP1, NMUR1, JKAMP, OR8S1, SLC37A1, TMEM63C, NAIP, ERRFI1, AMDHD1, DCST1, R3HCC1L, ANAPC16, KIF2B, DHTKD1, PPIC, GPRC5A, SLC35F6, NT5DC2, DUSP23, DSPP, RTKN, BIRC2,
ANTKMT, SPOCK1, CTSD, SLC39A3, SOX4, OSBPL5, IFIH1, DRC4, DMAC2L, ACACB, CMC1, SAMD3, MFAP3L, ENOX1, DBT, CYTIP, ARK2C, POC1B, TRIM23, OCIAD1, EDAR, JMY, ASB5, DONSON, ATOSB,
C2CD3, NAPG, YPEL4, WWOX, MT-CYB, CYCS, SLC6A7, MMP25, MINDY3, ZNF16, TGIF2LY, ITGB7, AFG1L, NPFFR1, JTB, HIBADH, ZNF320, CDCA7, YTHDF2, MLLT1, IRAK3, MAP3K11, CAPN6, SLC16A3, SDHD,
ZC3HAV1, IRS4, CIB4, ABHD2, RNASE9, AGAP2, SIDT1, TAGAP, NHSL3, FNDC5, TMEM151A, ICE2, CLK4, VPS37C, STXBP5, IL32, WHAMM, SOX7, IRF7, SUB1, PSME1, PYROXD1, UBXN4, OPTC, WFIKKN2,
C12orf60, GAREM1, ADGRG5, SPAG9, MCEE, EIF2B3, PSMD2, PHLDA3, KCNS2, MAGEH1, DZIP1L, OSBPL9, DIS3, WNT16, LOC100506713, SAMD15, BCKDK, ADCY6, RPL32, REXO1, SLC7A4, TMEM88, RUNDC1, SLC60A2, CHST11,
ZNF282, THSD7B, POU6F2, ADGRF2P, WDFY1, BCL2L15, RCN3, SH3TC1, CUL4B, TACO1, BECN1, TBX10, MRNIP, HAGH, KMT5B, TMEM67, MBOAT2, CES4A, TPRX1, CFL1, ZNF383, FRMD1, CCDC34, WASHC5, TRIM65,
CCT3, CCDC73, NPPC, TMTC1, ADCY9, DENND2C, P2RY1, DIRAS3, UTP11, SLC14A2, TRAPPC2L, CCNG2, PDSS1, UEVLD, CLINT1, TNIP2, GKAP1, PRRG4, ATP1B3, LOC101929849, KIF15, RAB12, TOR1A, NBEAL1, PRR16,
ANKS3, C6orf62, DNAJC7, SOD2, GPX4, NDUFA8, YPEL1, YPEL3, YPEL2, FUNDC1, ZNF613, MYBBP1A, ARHGAP42, MCF2, LARP4B, CLXN, SMYD2, PPP1R37, PEX11A, MELK, TBX3, PLPP3, CLK2, ZFYVE1, KRI1,
OBI1, AIMP2, ACOX2, KIAA0319, LONP2, TMEM25, GRIK1-AS2, GTPBP10, HELQ, LRRC59, GNAI1, CNPY3, RNF150, MARK1, RSBN1, CERS3, CCDC27, EIF2AK3, HPRT1, RAD1, STARD13, TMEM87B, STX6, SPIRE1, VPS13A,
RPS10, MROH1, TFDP1, STRIP1, UQCRH, CFAP161, RASSF8, EARS2, NPDC1, LRRC55, PMPCB, PROX2, DRD1, NUDT21, PRPF18, PLD6, EEF1AKMT3, CGRRF1, KAZN, PPM1A, FNDC3B, FRMPD1, DENND5B, CCNT2, NR1D1,
HTR2B, RASAL1, MTRF1L, SETD3, SKIC3, RGS7, NIPSNAP3A, DDX59, C8orf34, NUDT17, MRPL19, ELMO3, KHDC4, POC5, ERP29, MED16, CFAP107, RACK1, ASTL, PSKH2, TMEM232, RAB14, DDX18, SH2B2, EDA,
OPN3, GTPBP2, PAQR7, TMEM247, IGSF9, RGS14, BTNL9, UPF3B, LAMTOR4, ABTB1, SSR4, IGLL5, ZNF438, EXOSC9, TXNRD2, PTRH1, KHDC3L, PODNL1, GPR50, TNFRSF11B, PLA2G4C, SLC35F4, TCN1, TOB1, AKIRIN1,
RREB1, TSR2, FRYL, HSPA14, OR6B1, POLH, SLC39A8, ARMC9, ERO1A, TBC1D8B, PPP1R27, RGS11, PGAP6, EXO5, SEC61B, ATAT1, CSTF3, BAX, PTPA, XRCC4, TRIM41, TRAPPC6A, SLC1A5, MED31, GSTO2,
FXYD3, EPCIP, GTPBP4, ALDH1B1, DPAGT1, KCND3, CPNE5, ATP6V1B2, COL10A1, OR4C3, OR51T1, ATL1, PKHD1L1, SLC30A9, TLCD1, TCF20, SAMD4B, TAMALIN, TMEM229B, HDAC6, COX5B, PBRM1, SREK1, BCR, CDKN3,
GPR132, SCAMP4, MRPL11, IL1RAPL2, NIPSNAP3B, YAE1, SLC43A3, GPBP1L1, GOSR2, FAM153A, FAM153B, SPATA24, NME9, ZNF470, RNF135, MTG1, PITX3, CCHCR1, HEPH, CRACDL, NDUFV2, QTMAN, PPP1R42, HARBI1, CDHR4,
SH2D1B, SOX6, ZNF20, LCMT1, SRR, FAM78A, PLA1A, TRO, OSTM1, SPATA31D4, CACNA1G, IPCEF1, CSNK1G1, UCMA, TANGO2, NMI, DHX38, RBM23, CHMP4C, TBC1D14, MYO5C, CRADD, BEND4, STK24, ACSL1,
ANAPC15, DNAJB11, ZNF7, KDELR1, PRICKLE4, CRTAP, NSG1, ABHD18, GPSM2, TMED7, PIGH, ENTREP2, BCLAF3, MRPL50, MRAS, SV2B, C9orf78, PKM, CHPF2, ZFP42, TRIB2, KIN, TBC1D9B, JSRP1, RSL24D1,
UBE2F, CMC2, BMPER, RPAIN, TTI2, BANP, OSBPL11, CEP95, TRPM1, MTM1, BICDL2, SLC38A4, PFN3, RAB3GAP1, SASH1, FBXL14, CCDC136, NELL1, USP48, PEX6, PNKP, TCIRG1, CARMIL2, SNAP29, SGK1,
LINS1, SETD5, OSMR, CCN2, TARS1, ZNF644, ACER1, ATG3, USP17L21, USP17L22, USP17L20, USP17L2, USP17L5, USP17L24, USP17L19, USP17L17, USP17L15, USP17L13, USP17L12, USP17L11, USP17L10, USP17L18, FAHD2A, ABCA10, ACOXL,
HAUS2, DNAJB12, PITPNM2, RLN3, EME1, CD300LD, FSTL5, CRPPA, KLHL25, PARVA, CA7, MTFR2, BPIFB3, IDI1, SHTN1, RPL39L, VAV1, HECTD1, MPHOSPH8, RNF207, ENPP2, WASHC2C, WASHC2A, TMX3, MNAT1,
GPR88, TIMM10, DTX2, STARD5, AP3B1, ZNF343, ILDR2, MAN1B1, SMG1, GRB14, SNX10, CAMSAP1, GARIN5B, CARD10, ARK2N, SYTL1, HSDL2-AS1, PABPC3, DLGAP2, C11orf68, S100Z, FGF19, COX8A, PRODH2, WDR83,
FOXRED2, RPL23, PDCL2, NREP, TENT5A, NDUFS4, GARNL3, NRG4, IP6K2, TRAK2, RGS4, HSPBP1, MANSC1, TIGD7, SYNJ2, MARCHF1, TEN1, CABCOCO1, SIRAL1, PRR25, PAXX, CD2AP, UMAD1, TRIM60, LNPEP,
MPV17L, INPP4A, ABCA5, INIP, TSPOAP1, KRABD2, SLX1B, NSUN6, INF2, HERC2, TBK1, NUP58, COPB2, KLHL26, NAA15, CYP4Z1, RICTOR, ENOSF1, MRPS18A, LOC102723848, TRMT112, GBA2, FLVCR2, TMLHE, TRIM3,
ATE1, FAHD2B, FEM1B, PDIA4, TPX2, RAPGEF3, ANGPTL1, PPHLN1, LINC02693, NUP43, MINDY1, DNAJC21, KIF26B, PREX1, ARL16, GRIPAP1, PDS5A, SNF8, KBTBD8, CCDC178, DTWD1, C1orf220, INAVA, IL12RB2, MRPL22,
RLIM, VPS16, GCNT1, CKAP2L, NDUFB1, UNC45A, SYT17, RPL36, DNAH8, WDR11, MRPL55, MST1, COX6C, VPS37B, USP47, TM9SF2, CNR1, COQ8A, BMERB1, ANKRD30A, MARK2, MRPL28, P4HA3, EDC4, NSD2,
GLRX, TNIK, PEX14, PIK3R3, MND1, PMM2, PCGF3, MCHR1, SOWAHB, HSPB2, IDH3G, KATNB1, CHMP4B, MCCC1, LOC101060817, ST3GAL1, PPP1R3F, VAMP8, KLF9, ARL8A, TOP2B, ZCCHC9, CD2BP2, TCAF2, NRCAM,
TMEM266, GOLGA3, TCEA2, GRSF1, MCAT, FIGNL1, STARD9, SAXO1, OR4K1, ATG101, ERO1B, TSR3, NEK4, GTPBP3, MOCS3, F11R, HOXA5, CRYBG1, TRIM71, UBE3C, KATNA1, CHCHD6, ZC2HC1A, VPS11, PRXL2C,
FOXS1, RITA1, SMPD3, ATMIN, FGFR2, BANF2, COPG1, MMP10, CERS4, FEM1C, PCBP2, HSPA6, SIRT4, B4GALNT4, DNAI4, C10orf62, KCNH6, PLBD2, PLEKHJ1, DALRD3, CPEB4, LYRM7, MRPL10, SPRY3, STK3,
SLC9A7, FADS2, NOL3, MT-CO3, MAP7, SAMD7, ARL8B, CHRDL2, RGS10, RRAGA, RRAGB, TASOR2, COG8, SDHA, HILPDA, EFNA5, ZNF90, TEDC1, PDPR, ACSM5, TMEM51, SIK2, HUS1, DPP3, LOC100240735,
IL12A, ST3GAL6, HK2, CPNE7, BPIFB6, KLHDC8A, PIK3CD-AS1, NUAK1, PMM1, F7, PAPOLB, CXXC5, FGF3, ACTR6, BCL2L12, PROSER2, JPH3, METTL8, DYNC2H1, SLFN12L, SPDYC, PDSS2, ITGA11, RAB25, SECISBP2,
CLEC16A, WIZ, UMODL1-AS1, NOL8, RPL34, GLT1D1, TAF12, RRP1B, ZNF844, SPX, SUPT7L, PITX1, TBX19, CHRNB1, NOL4, VWCE, GM2A, PTGES2, CALU, STAB1, RPL12, COX4I1, RGMA, P2RX4, B4GALT7,
ZC3H11D, SCIMP, SERTAD2, ATXN1, SMG9, KCNJ16, TTC14, TIGD3, TESMIN, BMX, TDRD7, MCPH1, MCM3AP, TRIM67, MLLT11, MOGAT2, NEURL4, DDX3Y, MATN2, RNF40, DDX27, FASN, AUP1, ERBB3, OTOF,
TTPAL, FAM171A1, EHF, MAST1, SNRK, SLC52A1, NDUFB5, FLII, CASP4, STOX1, OXNAD1, AKAP11, SEC23B, MPDZ, GRB10, CHST7, POLR3A, FIBP, SDHAF4, CCKAR, UPF3A, GNL1, NDUFA3, COIL, LOC102723962,
ZNF165, NDP, P2RX7, GLRX3, KCNA1, LRRFIP1, CLUL1, RPS21, AJUBA, TNFRSF17, PCDHB10, AP3M2, ELP4, FNDC11, CSNK2A1, NCAPG2, AUTS2, CCDC25, XPO5, ADGRD1, BMP3, GNA12, KIF2C, STRC, CASS4,
RARS2, AFF4, BAIAP3, FXYD2, UCN3, ALX1, POM121L2, MRPL49, KCNE3, ZC3H18, MMRN2, UBR4, SCPEP1, MUTYH, CFAP251, GNPTAB, FSAF1, LRATD2, ZNF275, ZCCHC4, DIMT1, MUM1, KEL, PRDX2, IDI2,
ADGRL3, BTBD8, BCL7A, CDPF1, ANAPC4, FCSK, CNIH4, TEKT2, IPO4, IDH2, C5orf52, ANAPC10, ZNF484, ZNF717, ADCY3, SFXN3, BSDC1, TBC1D10A, TAB1, CAPNS1, PRR7, SNORA41, KRTAP24-1, ATP5PB, SNRNP25,
HIF1A, SFXN5, CELF3, KRABD1, FOXA3, ZPR1, TRPT1, STEEP1, MRI1, ZNF547, OR10Q1, SCO2, PACSIN2, RBM46, NFKBIA, HMGCL, DAD1, BCAR3, C1QTNF7, VAMP7, NPHP1, PIGL, TMBIM6, MYDGF, TRAPPC4,
PKD2L1, MARK3, TARDBP, BBS5, ALDH16A1, CFAP20, RGS5, BBS9, ZNF502, SOWAHC, TMEM165, NDUFC2-KCTD14, NDUFC2, AP1G2, SHLD2, EIF4G2, SERINC1, FEZ2, UBASH3B, MTCL1, LRRC26, CCDC28A, SLC25A33, PLA2G5, RYR3,
ARL13B, HTR4, PPIA, SLC35D2, HPDL, TSKU, PC, TPP1, PSMG2, PDZD9, THRSP, GARIN6, XKRX, IFTAP, TOPAZ1, CCNB2, ZNF662, IFT74, HSD17B6, UQCRQ, GUCY2C, KIAA1755, GALNS, CERKL, UBE2N,
PRSS54, COX17, BRWD3, ASAP2, POM121L12, ARMC6, TJAP1, PIP4K2C, C6orf58, HSD17B4, VARS1, MAU2, MRPS22, ENTPD2, SLC12A2, CPT1B, GLCE, PLPPR4, PGGT1B, GCNT4, MYCBPAP, UQCRC1, EXOC5, ARHGDIG, XRN1,
COL6A6, ANXA9, CD1B, EYA4, RNF24, FBP2, MPZL2, CDS1, TRIM68, RHOT2, JAK1, TPD52L3, ADAM7, MT-CO1, PPIL4, LIME1, FGF9, SNRNP200, ZNF530, CALM3, RNF25, MORN3, HIGD2A, NPEPL1, OR51G1,
SNORD21, C3orf18, AGO2, PTEN, FGFBP2, MB21D2, USP24, TFEC, PRPF31, NSRP1, TADA1, BTBD1, THAP9, TECPR1, SCN2B, MFAP3, SUCLG2, APBB1, B4GALT6, ATXN2L, LGALS3, RSRC2, PLPPR5, TSFM, CBX8,
BACE1, TATDN2, GPD1, CHCHD5, C15orf62, STXBP6, SKA1, SUFU, TXNDC9, KLC2, SLITRK5, TMEM161A, CRYL1, CEACAM21, PLXNA2, WDR36, MRPL21, ZBTB11, HADH, TSEN2, ANO10, POGLUT2, FAM171A2, IREB2, MRPL58,
TRPM5, TSPAN15, FMC1-LUC7L2, REXO4, TRIM15, ZWINT, GPATCH2, INPPL1, COX6A1, MTHFS, DPPA2, ERG28, TDRD9, SYT10, RHEB, ALDH1L1, CYSRT1, AGAP3, HDDC3, HIRIP3, KPNA2, SH3BP5L, FCRL3, CCDC182, HSBP1,
AGRN, EXOG, DOLPP1, SNX31, NDUFA9, CEBPZ, PHEX, THSD4, ZNF695, TTC23, MRPL51, KDM5B, GABBR1, SERINC4, RMI1, LRP5L, TAF4, JMJD1C, EMC8, NDUFB9, POM121, LACTB2, SPATA2L, DCDC2C, ALS2,
NCR3LG1, LRRC1, HTRA2, ANKRD31, SERPINE1, TRIM47, MLYCD, DCAF11, OR7C2, EID1, ATP11B, PKMYT1, RBP7, NKAPD1, NIBAN2, RNPEP, ENTPD8, YIPF7, CORO1B, DNA2, SPCS2, NKPD1, AFG2B, FAM110D, MPHOSPH6,
MINPP1, CBX4, CRISPLD2, REC114, LMAN1L, SLC41A2, PCDH1, TESPA1, MICAL2, ZNF45, SLC16A4, TPRA1, CAPN5, ZFP14, PIH1D2, RBBP9, MOSPD1, STK32A, GSX1, RANBP9, PRR12, ATP5F1D, SIGLECL1, MARCHF4, EOMES,
MAP3K7CL, ZMAT5, ARHGEF5, CEP126, POLR2H, KLF6, NARS2, WDR7, H2BW1, KCTD20, STXBP3, FAM149A, DMXL1, CCPG1, SF3A1, LRRC75B, ATM, LAPTM5, NUDT6, RHBDD3, XKR6, CLPB, PACC1, KLHDC8B, RAPGEF6,
ALPK2, UST, LMO2, EDC3, NF2, R3HDM2, GIGYF2, HSBP1L1, BDH1, PSMB8, ARHGAP18, SMAGP, FICD, RFTN2, MYO6, DHX30, ZNF132, SUGCT, LZTS1, LYG1, RALGAPB, NFAM1, MAP3K21, GLRX5, RNPEPL1,
CEBPG, MYL5, ARPC2, SLX4, RETNLB, TIMCC, IRF1, LINC02875, RBM48, ZFP69B, TRAPPC3, LAMTOR1, EDRF1, XIAP, STEAP1, SNUPN, TMBIM1, THUMPD3, FAABTP, SDC3, MRPS17, ZSCAN4, TFAP2D, DOCK8-AS1, LRRC8C,
DEFB131A, RPL18, KBTBD2, PPDPF, VIT, COL19A1, ROBO2, AZIN2, BLOC1S1, RNF213, RPN2, RPS29, AFTPH, GLUD2, GLRX2, FCHSD2, MFF, TOM1L2, SLC25A42, KCNJ5-AS1, TNFRSF13B, ARPC3, TMPRSS4, HELZ, STK11IP,
RMI2, NODAL, MCIDAS, CREB3L3, ADRM1, UTP4, IL22RA2, PPAT, TMX2, EPS8L2, BSCL2, SCNN1B, SLC39A2, SNTA1, FAM167B, BRIX1, IMMP1LP2, LINC01565, COX11, GLUD1, REM1, DNAJC28, CYB561, CDH12, ATP5MC2,
ZKSCAN7, FCHO1, PLP2, PSMB11, TUBA1B, ESRP2, ZC3H14, PTDSS2, TRABD2A, TRABD2B, PDE11A, LOC100509620, SLCO4C1, SCP2, COA1, LOC102725420, ADAMTSL3, IMMT, SP6, ENTPD5, GPCPD1, CDC42BPG, DDX53, SYDE2, SLC41A1,
TLDC2, LRRN2, FAM222B, LANCL1, RPS5, B4GALT3, ASTN2, CFAP61, AHSA1, RPTOR, ADAP1, AMFR, ATP1B4, ZNF638, PAN3, PROSER1, DHRS9, PDZD11, DNAJC4, ANKS6, DRC12, KANSL3, P2RY11, PPAN-P2RY11, MIS18BP1,
GPR75-ASB3, ASB3, USP43, CLYBL, PBK, ACTR1A, CDKL2, PLD4, ERAP1, CALY, CLNS1A, CRHR2, COA6, C6orf52, PARVG, TMIE, KGD4, STAT5B, STK16, TIMM8A, CHCHD3, HERPUD1, GPR137C, FOXK2, NLN

Gene set: ovary
One of the typically paired essential female reproductive organs that produce eggs and in vertebrates female sex hormones. (BRENDA Tissue and Enzyme Source Ontology, BTO_0000975)
